Centruroides gracilis: curated Gene Ontology annotations
Source: UniProt-GOA
Evidence codes: ISS sequence or structural similarity

extracellular region (cellular component, GO:0005576)
- Q86QV3 (Potassium channel toxin gamma-KTx 1.3): located in, ISS
- Q86QV1 (Potassium channel toxin gamma-KTx 5.2): located in, ISS
- Q86QV2 (Potassium channel toxin gamma-KTx 3.4): located in, ISS
